microRNA set: Ptpn9
Species: Mus musculus
Database: miEAA, miRTarBase mature

microRNAs (1):
- mmu-miR-223-3p
